ASH1L (ASH1 like histone lysine methyltransferase)
Homo sapiens, ChEA3 tissue library, adipose

Content: genes co-expressed with the factor in samples of this tissue

Co-expressed genes (300):
KMT2C, UTRN, USF3, ALMS1, MYCBP2, VPS13D, HELZ, KMT2A, CHD9, HERC1, NF1, HECTD4, BDP1, TUT4, LPP, SHPRH, ZNF264, BAZ2B, ZNF407, PHF3, MPV17L, CEP350, CHD6, AGO3, EP300,
MBD5, CPLANE1, KIF1B, CRYBG3, RP11-274B21.1, ZNF471, WNK1, BLTP1, SMG1, SYNE2, MED13, VPS13B, PCM1, KDM5A, BRD10, AKAP9, ERVW-1, NRDE2, ATF7IP, RALGAPA1, ZNF236, CLASP1, NIPBL, GOLGB1, GIGYF2,
MACF1, SPEN, ZBTB37, CFLAR, SLFN12L, CDC42BPA, DDHD1, CCDC30, KANSL1, CCDC169, ADAM32, VPS13C, RP11-536C10.3, CDK12, FBXO15, DMD, PCDHB13, ZNF91, USP34, POTEC, ZZEF1, SMAD2, LYST, ZNF292, FCRL5,
PLEKHM3, TIGD1, RP11-386I23.1, BRAF, ATAD2B, BPTF, ZNF814, ASXL2, MAML2, RP11-9J18.1, KIAA0825, RP11-15J10.8, HIPK2, RP1-76C18.1, RDH16, POU5F2, TPH2, FBXL20, MDM4, MED13L, ALG11, TCAF2, PEAK1, SCAPER, FRYL,
PHC3, NOPCHAP1, ARID1B, HUWE1, RP11-454F8.2, RBM28, UBR5, ACSM2A, KAT6A, PLEKHA5, WDFY3, CNOT4, SYNE3, ZEB2, EPPIN, XRCC2, SZT2, UBN2, BCAS3, NFIA, CHP2, NFX1, RP11-124L9.2, ZFYVE26, ANKRD36B,
KMT2E, GAB1, EYS, CAPS2, ZNF347, CLASP2, QSER1, ZNF587, BOD1L1, RLIMP1, AKR1B15, RP11-484L7.2, RALGAPA2, FBXL2, PTPRS, CCDC144A, CCDC171, ZNF429, ANKRD17, ERC1, B4GALNT2, ZNF782, KAT6B, CFAP69, CTD-2554C21.2,
AC008072.1, CYB5R4, XRN1, MYLK3, ZNF141, TTC34, INO80D, SPG11, NOTCH2NLA, CCSER1, C4BPB, TULP4, GALR1, MTRFR, CC2D2A, NFAT5, SPDYE16, MCM9, SMG1P3, LHFPL5, NCOA2, HOOK3, ABCA6, CREBBP, GADL1,
HIVEP1, ZNF609, PRR14L, BRWD3, SCAF8, UBR4, REL, RREB1, RNF213, SOX5, ZBED6, SPATA6L, SETX, ZNF708, ZNF670-ZNF695, NCOR1, CTCFL, RP11-646I6.3, DDX3P1, IGFL4, ABI2, DST, AAK1, ICE1, FGF13,
NBEAL1, DIAPH2, INO80C, UGT1A1, AFF1, ZNF493, ARFGEF1, BIRC6, SERPINA10, PRDM5, MLH3, BTBD7, CYB5R5, USP9X, RANBP2, KCNV1, KALRN, RP11-749H20.3, CCDC122, PCNT, PPP1R12B, JMJD1C, ADGB, MAK, APC,
ZNF562, RP11-188C12.2, AHNAK, NCOA1, GLB1L3, SPINK9, TET2, EFHC1, NPIPB4, EFCAB6, TTC28, ZSCAN25, ZFHX4, TPR, CSMD3, PRRC2C, DIP2C-AS1, INTU, ZNF621, ELK4, RBMS3, PATE4, PDE6A, RIF1, BRWD1,
CBX5, ESR2, YLPM1, TLN2, SPATA31G1, DICER1, SLC22A25, CLOCK, PCDH9, NHSL2, TEX9, ZNF808, RELL1, RSF1, TJP1, POTEI, TRRAP, ZSCAN30, FAM193A, ACSM2B, SETD5, FMO5, ANO2, DPY19L2P2, RP11-203I2.2,
ATP10B, HERC2, SSH2, NFIB, KANSL1L, CFAP251, ASB4, MKLN1, MDN1, GATAD2B, MKRN5P, SYNRG, ERCC6L2, SPTBN1, TSPAN19, SMARCA2, TSEN2, OPRM1, CFL1P1, PRDM2, STK3, MYORG, DMXL1, FGD4, NPAT
